Organism: Homo sapiens
Source: Rat Genome Database disease ontology annotations
Evidence codes: EXP inferred from experiment; IAGP association of genotype and phenotype

Genes annotated directly (9):
- BICD2 (BICD cargo adaptor 2): IAGP from ClinVar PMID:23664119
- CACNA1E (calcium voltage-gated channel subunit alpha1 E): IAGP from ClinVar PMID:17660294
- CHST14 (carbohydrate sulfotransferase 14): EXP from CTD PMID:20004762
- DDX3X (DEAD-box helicase 3 X-linked): IAGP from ClinVar PMID:12535527
- ECEL1 (endothelin converting enzyme like 1): IAGP from ClinVar PMID:23261301; IAGP from ClinVar PMID:25741868
- PLA2G6 (phospholipase A2 group VI): IAGP from ClinVar PMID:18414213
- PYCR1 (pyrroline-5-carboxylate reductase 1): IAGP from ClinVar PMID:19648921
- RAB11A (RAB11A, member RAS oncogene family): IAGP from ClinVar PMID:25741868
- SNAP25 (synaptosome associated protein 25): IAGP from ClinVar PMID:25741868

Further genes annotated to more specific terms (1):
DSE

Disease: Adducted Thumbs Syndrome
Identifier: DOID:9004014
Synonyms: congenital clasped thumbs
Parent terms: is a syndrome; is a Multiple Abnormalities
Child terms with annotated genes: Ehlers-Danlos syndrome musculocontractural type 2 (1)
